Gene list: PMC8851354-Table 2.xlsx-Genes Reg By FUS-DDIT3-Supplementary Table 2 Genes Significantly Regulated By FUS-DDIT3 Expression In HT1080 Cells Adjusted P-Value 0 05 And Log2 Fold Change 1 Or -1 DDIT3
Species: Homo sapiens
Database: Enrichr library Rummagene transcription factors
Study: PMC8851354
Set type: gene sets mined from supplementary tables of open-access papers
Resource: https://rummagene.com/

Genes (866):
ABI3, ABL1, ACAA2, ACOT1, ACOT2, ACP7, ACTN2, ADAM12, ADAM15, ADAM19, ADAM9, ADARB2, ADCYAP1R1, ADGRE1, ADGRE2, ADGRE5, ADGRL4, ADIPOR1, ADTRP, AEN, AGPAT2, AIFM2, AIM2, AJAP1, AKAP12,
ALDH2, ALOXE3, ALPK1, AMIGO2, ANKRD28, ANPEP, ANTXR1, ANXA10, ANXA3, AP1M2, AP3S1, APOL1, APOL2, ARFGEF1, ARFIP1, ARFIP2, ARHGEF2, ARID1B, ARL13B, ARL14EPL, ARL16, ARL4C, ARL6IP1, ARMCX2, ARPC4,
ARRDC1, ASB9, ASNS, ASRGL1, ATAD2, ATAD3A, ATAD3B, ATAD3C, ATF3, ATG12, ATG2A, ATP10D, ATP11C, ATP1B1, ATP2B1, BACH1, BCAP29, BCAR1, BCL11B, BCL2A1, BCL2L1, BCL6, BDH1, BDKRB2, BEX1,
BEX2, BHLHE40, BICC1, BMAL1, BMERB1, BNC2, BNIP3L, BRAT1, BST2, BTG2, C1R, C1S, CA2, CA9, CADPS2, CAPG, CASP1, CASP4, CASP5, CBFB, CBLB, CCDC137, CCDC18, CCDC24, CCDC80,
CD109, CD274, CD33, CD44, CD74, CD82, CD99L2, CDCA7, CDH11, CDH4, CELF2, CEMIP, CENPE, CEP20, CEP83, CFAP97, CGGBP1, CHI3L1, CHST12, CIITA, CKAP2, CLDND1, CLIC4, CLMN, CLTA,
CLU, CMBL, CNTRL, COG3, COL15A1, COL17A1, COL22A1, COL4A2, COL4A6, COL6A3, COMMD10, COPS2, CORO1B, COX5A, CPS1, CRABP2, CSF1, CSF1R, CSF2RA, CSGALNACT1, CSPG4, CTHRC1, CTNNAL1, CTSB, CXADR,
CXXC4, CYB561, CYBRD1, CYP1A1, CYP2S1, CYP4F3, CYSTM1, DALRD3, DCC, DCLK1, DCLRE1A, DCT, DCUN1D5, DDIT3, DDR2, DDX3Y, DDX60, DENND11, DESI1, DGKI, DHRS11, DHRS3, DHX58, DLC1, DMKN,
DNAH6, DNAJB14, DNASE2, DOK4, DPPA4, DPYD, DSE, DUS3L, DUSP14, EBI3, EBNA1BP2, EDIL3, EEIG1, EFEMP1, EFEMP2, EFNA5, EFR3B, EIF5A2, ELAC2, EMC10, EML2, EMP1, ENPP1, ENTPD4, EPAS1,
EPHB1, EPHX4, ETV1, EVI2A, FAHD2A, FAHD2B, FAIM, FAM174A, FAM20C, FAM222B, FAM241B, FAM3A, FAR2, FASN, FBN1, FBXL3, FBXL4, FBXO32, FBXO6, FCGRT, FCRLB, FER, FGD6, FGF12, FGFR4,
FHL2, FHOD3, FILIP1, FKBP7, FKBP9, FLNC, FLOT1, FLT1, FMN2, FMNL2, FN1, FNBP1L, FNDC3B, FOXK1, FRMD3, FRMD6, FRMD8, FRMD8P1, FSCN1, FSTL1, FUCA2, FUS, FXN, FXYD5, FZD6,
GABRA5, GABRA6, GABRG3, GALK2, GALNT15, GALNT16, GALNT18, GBE1, GBP1, GBP2, GBP3, GCAT, GCC2, GCLM, GDF15, GDI1, GDPGP1, GFPT2, GJB2, GLRX, GLUL, GNA12, GNG2, GNGT2, GPC6,
GPN2, GPR87, GPRC5A, GSPT2, GTF3A, GUF1, H6PD, HAPLN3, HBEGF, HBP1, HCLS1, HECW2, HERPUD1, HGS, HHAT, HHIP, HIF1A, HINT2, HIP1, HIVEP2, HKDC1, HLA-DMA, HLA-DMB, HLA-DOA, HLA-DQB1,
HLA-DQB2, HLA-DRA, HLA-DRB1, HLA-DRB3, HLA-DRB4, HLA-DRB5, HLTF, HMGB3, HMGN3, HMMR, HMOX2, HOOK3, HOXB4, HPS4, HSPA12A, HSPA13, HSPA2, HSPB8, HTR1D, HTRA1, HYAL1, HYCC1, IAH1, ICAM1, ID1,
ID2, IFFO1, IFNGR1, IFT74, IGFBP7, IGFL2, IGFL3, IGFL4, IL1A, IL1B, IL24, IL2RB, IL6R, IL7R, ILDR2, IMP3, INHBA, INPP5D, INPP5K, INSC, INTS1, INTS5, IRAK2, IRF2BP2, IRS1,
ISCU, ISG20, ISOC1, ITFG1, ITGA1, ITGA10, ITGA4, ITGB1, ITGB2, ITPRID2, JAG1, JUP, KAT6A, KCNAB2, KCNN3, KHK, KIAA1217, KIF1C, KIFC3, KIT, KLF12, KLF17, KLF9, KLHDC8B, KLHL13,
KLHL24, KLHL26, KLHL5, KNL1, KRCC1, KRT7, KRT8, KRT80, KRT81, LAMA4, LAT2, LCA5, LDLRAP1, LETM1, LHFPL2, LHX6, LIF, LIMA1, LIMCH1, LIPA, LIPG, LMNA, LMO4, LMO7, LNPEP,
LOXL3, LPCAT2, LPIN3, LPXN, LRP12, LRRC15, LRRC20, LRRC4C, LRWD1, LTBP2, LYPD1, LYPD5, MAGEC2, MAOA, MAP1LC3B, MAP1LC3B2, MAP4K4, MAP7, MARCHF3, MAT1A, MATCAP2, MB21D2, MBNL1, MBOAT2, MCF2L,
MCTP1, MCTP2, MDGA2, MDK, MED10, MED19, MED25, MERTK, MGMT, MIEN1, MITF, MME, MMP1, MMP2, MMP9, MNDA, MOAP1, MOB3B, MORC3, MPP1, MPP2, MPZL2, MPZL3, MRPL12, MRPS34,
MSL1, MTMR10, MTMR14, MUC13, MYBL1, MYH15, MYLK, MYO5B, MYO7B, MYOM3, NAMPT, NAV3, NCALD, NCAM1, NCBP2AS2, NCDN, NCF2, NCKAP5, NCOA7, NCOR2, NDRG4, NDST1, NECTIN3, NECTIN4, NEFL,
NEGR1, NET1, NFRKB, NHSL2, NKX2-5, NLRC5, NME7, NMI, NMRAL1, NMT2, NNT, NOC2L, NOC4L, NOTCH2, NOX4, NPAS2, NR3C1, NR4A1, NRCAM, NREP, NRIP1, NRIP3, NRP2, NRXN3, NSUN5,
NSUN5P2, NT5C3B, NT5E, NTNG1, NUDC, OCLN, OGDHL, OGFRL1, OLFML3, OPA3, OSGIN1, OXR1, P4HA1, PAN3, PAPPA2, PAPSS2, PAQR7, PARL, PARP16, PBDC1, PCBP4, PCDHGA12, PCK2, PCOLCE, PCOLCE2,
PDGFC, PDGFRB, PDLIM1, PDLIM3, PDRG1, PDS5A, PDZD2, PEAK1, PELI2, PFDN1, PFDN6, PFKFB2, PFN1, PHF11, PHGDH, PHLDA1, PHLDB2, PIAS4, PIERCE1, PITPNC1, PLCH1, PLD1, PLEK2, PLEKHA7, PLK2,
PLOD2, PLPPR2, PLS1, PLXNA1, PLXNA4, PMEL, PMEPA1, PNMA2, POC1B, POLR3H, PPA2, PPIL4, PPM1H, PPP1R9A, PPP3CA, PPP5C, PRDM1, PRICKLE3, PRIMPOL, PSAT1, PTER, PTK7, PTP4A1, PTPN12, PTPN14,
PTPRE, PTPRR, PTPRS, PTS, PXK, PYHIN1, QKI, QPRT, QSOX1, RAB27A, RAB27B, RAB28, RAB2A, RAD50, RAD51, RASA1, RASSF3, RB1, RBM26, RBMS1, RBMS3, REEP6, RESF1, RFPL1, RFPL2,
RFPL3, RFPL4A, RFPL4AL1, RFX8, RGS14, RGS2, RGS4, RHBDD1, RHBDF2, RIGI, RILPL2, RIN2, RINL, RIPK4, RITA1, RNASE1, RNF43, ROBO1, RPGRIP1L, RPH3AL, RPL22L1, RPS19BP1, RPS4X, RRS1, RTL1,
RTL8A, RTL8B, RTL8C, RTN1, RUNX2, S100A11, S100A3, SAMD10, SAMD3, SAP130, SCAMP1, SCARB2, SCCPDH, SCG5, SCYL1, SDC1, SDF2L1, SDHAF4, SEC23A, SEMA3B, SEMA5A, SEMA6A, SENP7, SEPTIN6, SERPINB2,
SERPINB8, SERPIND1, SERPINE1, SESN2, SFN, SH2D2A, SH2D4B, SH3PXD2A, SH3RF1, SH3RF3, SHC4, SHROOM2, SIGLEC6, SIGMAR1, SIRT6, SIX4, SKIL, SLC14A1, SLC1A3, SLC20A1, SLC22A15, SLC25A19, SLC25A25, SLC25A37, SLC25A39,
SLC25A4, SLC25A40, SLC25A45, SLC26A4, SLC26A6, SLC35B2, SLC35F6, SLC38A1, SLC39A10, SLC39A8, SLC44A1, SLC4A7, SLC67A1, SLC6A1, SLC7A8, SMAD1, SMAD3, SMAD5, SMIM14, SMPDL3B, SNAI2, SNRNP25, SNX10, SNX11, SNX16,
SNX7, SNX9, SORBS2, SOX7, SPIRE1, SPOCK1, SPP1, SPRR2A, SPRR2B, SPRR2D, SPRR2E, SPRR2F, SPRR2G, SPRY4, SPTBN5, SQSTM1, SRGN, SSH3, ST3GAL6, ST8SIA1, STARD13, STEAP3, STK17B, STK38L, STRIP2,
STX1A, STXBP2, SUSD1, SYNGR2, SYT14, SYTL2, SYTL3, SYTL5, TACC2, TAP2, TBC1D2, TBC1D23, TBCB, TBL1XR1, TCEAL1, TCF7L2, TCN2, TCTN1, TDO2, TENM2, TEX29, TFAP2C, TGFBR2, TGM2, THBS1,
THBS2, THEMIS2, THPO, TIAM1, TIMM44, TMC6, TMCO4, TMED5, TMEM132B, TMEM150C, TMEM156, TMEM200A, TMEM216, TMEM25, TMEM255B, TMEM41B, TMEM42, TMEM53, TMEM64, TMEM68, TMEM92, TMEM98, TMSB4X, TMX3, TMX4,
TNC, TNFRSF11B, TNFRSF19, TNFRSF25, TNFRSF9, TNFSF15, TNFSF8, TNNT1, TNS3, TOLLIP, TP53I11, TPO, TRABD, TRAM1, TRIB2, TRIM59, TRIML2, TRIQK, TRMT11, TRMT61A, TRPM2, TRPS1, TSC22D1, TSC22D3, TSEN54,
TSHZ3, TSPAN1, TSPAN5, TUBB2A, TUBB4A, TUBE1, TUSC2, TUT7, UAP1, UBR3, UBXN2A, UCN2, UGGT2, ULBP1, ULBP2, ULBP3, UNC13D, UNC5B, USP2, USP39, USP9Y, USPL1, UTP18, VANGL2, VAT1,
VAT1L, VCAN, VDR, VEGFA, VEPH1, VIRMA, WDR18, WDR24, WFDC3, WHRN, WNK4, WNT5A, WSCD1, XRN2, YDJC, YIF1A, ZBTB38, ZC3H3, ZDHHC13, ZEB1, ZEB2, ZFP36L1, ZGRF1, ZMIZ1, ZNF121,
ZNF22, ZNF318, ZNF341, ZNF346, ZNF385B, ZNF516, ZNF521, ZNF557, ZNF558, ZNF583, ZNF618, ZNF786, ZNF827, ZNF880, ZNHIT2, ZSCAN12
